Organism: Homo sapiens
Source: CellMarker 2.0
Tissue: Olfactory neuroepithelium
Condition: normal

Marker genes (8):
- KI67: experiment (PMID 32066986)
- CXCR4 (C-X-C motif chemokine receptor 4): experiment (PMID 32066986)
- ASCL1 (achaete-scute family bHLH transcription factor 1): experiment (PMID 32066986)
- NEUROG1 (neurogenin 1): experiment (PMID 32066986)
- HES6 (hes family bHLH transcription factor 6): experiment (PMID 32066986)
- NEUROD1 (neuronal differentiation 1): experiment (PMID 32066986)
- SOX2 (SRY-box transcription factor 2): experiment (PMID 32066986)
- EZH2 (enhancer of zeste 2 polycomb repressive complex 2 subunit): experiment (PMID 32066986)

Cell type: Globose basal cell, Olfactory neuroepithelium
Papers: Single cell analysis of olfactory neurogenesis and differentiation in adult humans. Nature neuroscience 2020 (PMID 32066986)
